cyanocobalamin reductase (cyanide-eliminating) (NADP+) activity
Caenorhabditis elegans, Gene Ontology annotations

Catalysis of the reaction: cob(I)alamin + hydrogen cyanide + NADP+ = cyanocob(III)alamin + H+ + NADPH.

Identifier: GO:0033787
Parent terms: is a oxidoreductase activity, acting on metal ions, NAD or NADP as acceptor
Aspect: molecular function
Evidence codes: IBA biological aspect of ancestor; ISS sequence or structural similarity

Genes annotated directly (1):
- cblc-1 (MMACHC-like protein): enables, ISS; IBA
